Organism: Mus musculus
Source: MSigDB 2026.2.Mm, GO biological process

Members (29):
- Arrb2 (arrestin, beta 2)
- Mtor (mechanistic target of rapamycin kinase)
- Prkch (protein kinase C, eta)
- Etv5 (ets variant 5)
- Il6 (interleukin 6)
- Prkci (protein kinase C, iota)
- Egfr (epidermal growth factor receptor)
- Il1b (interleukin 1 beta)
- Myc (Myc proto-oncogene, bHLH transcription factor)
- Fgf9 (fibroblast growth factor 9)
- Ptk2 (PTK2 protein tyrosine kinase 2)
- E2f1 (E2F transcription factor 1)
- Lyn (Lyn proto-oncogene, Src family tyrosine kinase)
- Vim (vimentin)
- Atxn1 (ataxin 1)
- Plag1 (pleiomorphic adenoma gene 1)
- Nrg1 (neuregulin 1)
- Ufl1 (UFM1 specific ligase 1)
- Myb (Myb proto-oncogene, transcription factor)
- Tspo (translocator protein)
- Ppp1cc (protein phosphatase 1 catalytic subunit gamma)
- Tnf (tumor necrosis factor)
- Cysltr1 (cysteinyl leukotriene receptor 1)
- Runx2 (runt related transcription factor 2)
- Igf1 (insulin-like growth factor 1)
- Slc7a5 (solute carrier family 7 (cationic amino acid transporter, y+ system), member 5)
- Gfap (glial fibrillary acidic protein)
- Flt1 (FMS-like tyrosine kinase 1)
- Lta (lymphotoxin A)

Gene set: GOBP_POSITIVE_REGULATION_OF_GLIAL_CELL_PROLIFERATION
positive regulation of glial cell proliferation
Exact source: GO:0060252
